Gene set: GYPB
Species: Homo sapiens
Database: Harmonizome dataset Pathway Commons Protein-Protein Interactions
Description: glycophorin B (MNS blood group). Glycophorins A (GYPA) and B (GYPB) are major sialoglycoproteins of the human erythrocyte membrane which bear the antigenic determinants for the MN and Ss blood groups. GYPB gene consists of 5 exons and has 97% sequence homology with GYPA from the 5' UTR to the coding sequence encoding the first 45 amino acids. In addition to the M or N and S or s antigens, that commonly occur in all populations, about 40 related variant phenotypes have been identified. These variants include all the variants of the Miltenberger complex and several isoforms of Sta; also, Dantu, Sat, He, Mg, and deletion variants Ena, S-s-U- and Mk. Most of the variants are the result of gene recombinations between GYPA and GYPB. Alternate splicing results in multiple transcript variants. [provided by RefSeq, Jan 2015] (NCBI Entrez Gene Database, 2994)
Link: http://www.ncbi.nlm.nih.gov/gene/2994
Set type: interacting protein
Association: protein-protein associations from low-throughput or high-throughput protein-protein interaction data
Measurement: association by data aggregation

Genes (1):
RHAG
